abnormally decreased number of cilium in the ciliated epidermal cell
Xenopus laevis, Xenbase phenotype annotations

The presence of a reduced number of cilium in the ciliated epidermal cell.

Identifier: XPO:0103643
Synonyms: Reduced number of cilium in the ciliated epidermal cell

Genes whose perturbation gives this phenotype (2):
- foxi1.L (forkhead box I1 L homeolog): morpholino injection PMID:17229765
- foxi1.S (forkhead box I1 S homeolog): morpholino injection PMID:17229765
